Organism: Schizosaccharomyces pombe
Source: Gene Ontology annotations
Aspect: cellular component
Evidence codes: EXP inferred from experiment; IDA direct assay; IEA electronic annotation; IPI physical interaction

Genes annotated directly (26):
- ago1 (argonaute): is active in, IDA PMID:15475954
- chp1: is active in, IDA PMID:15372076; IDA PMID:15475954; IDA PMID:15743828 | located in, IEA
- chp2: is active in, IDA PMID:15372076; IDA PMID:18809570
- clr2 (SHREC complex subunit Clr2): is active in, IDA PMID:17289569
- clr3 (class 2 histone deacetylase Clr3): is active in, EXP (coincident with SO:0001997) PMID:16079916; IDA PMID:17289569
- clr4 (histone lysine H3-K9 methyltransferase (Suv39) Clr4): is active in, IDA PMID:18345014; IDA PMID:32269268 | located in, IEA
- cul4 (CLRC complex subunit, cullin 4): is active in, IDA PMID:18345014
- epe1 (Jmjc domain-containing protein Epe1): is active in, IDA PMID:16762840
- hht1 (histone H3 h3.1): is active in, IDA PMID:20929775 | located in, IEA
- hht2 (histone H3 h3.2): is active in, IDA PMID:20929775 | located in, IEA
- hht3 (histone H3 h3.3): is active in, IDA PMID:20929775 | located in, IEA
- hrk1 (haspin-like kinase Hrk1): is active in, IDA PMID:20929775
- lsd1 (histone demethylase SWIRM1): is active in, IDA PMID:17371846 | located in, IEA
- lsd2 (histone demethylase SWIRM2): is active in, IDA PMID:17371846 | located in, IEA
- mit1 (SHREC complex ATP-dependent chromatin remodeller Mit1): is active in, IDA PMID:17289569
- phf1 (PHD finger domain-containing protein Phf1): is active in, IPI with lsd1 PMID:17371846 | located in, IEA
- phf2 (Lsd1/2 complex PHD finger domain-containing protein Phf2): is active in, IPI with lsd1 PMID:17371846 | located in, IEA
- psc3 (mitotic cohesin complex non-SMC subunit Psc3): is active in, IDA PMID:20929775
- raf1 (CLRC ubiquitin ligase complex WD repeat subunit Raf1/Dos1): is active in, IDA PMID:18345014
- raf2 (CLRC ubiquitin ligase complex subunit Raf2): is active in, IDA PMID:18345014
- rdp1 (RNA-directed RNA polymerase (RDRC) Rdp1): is active in, IDA PMID:15615848
- rik1 (CLRC ubiquitin ligase complex WD repeat protein Rik1): is active in, IDA PMID:18345014
- sir2 (histone deacetylase, Sirtuin family, NAD-dependent Sir2): is active in, EXP (coincident with SO:0001997) PMID:16079916
- swi1 (replication fork protection complex subunit Swi1): is active in, IDA (existence overlaps mitotic S phase) PMID:26990647
- swi6: is active in, IDA PMID:15372076; IDA PMID:18809570; IDA PMID:20929775; IDA PMID:7660126
- tas3 (RITS complex subunit 3): is active in, IDA PMID:15475954; IDA PMID:15743828

GO term: subtelomeric heterochromatin
Heterochromatin that is located adjacent to the telomere, and characterized by methylated H3 histone at lysine 9 (H3K9me2/H3K9me3).
Identifier: GO:0140720
Parent terms: is a heterochromatin; part of chromosome, subtelomeric region
